Gene set: MP_DECREASED_SPLENOCYTE_PROLIFERATION
Species: Mus musculus
Database: MSigDB 2026.2.Mm, Mammalian Phenotype Ontology
Description: reduction in the expansion rate of a splenocyte cell population by cell division
Exact source: MP:0009335

Members (18):
Ntan1, Tnfsf14, Cd247, Tlr2, Ccr2, Mtor, Crlf2, Tlr7, Il2, Ctc1, Apex2, Chi3l1, Cxcl10, Prkcq, Bmi1, Vdr, Cbx2, Ticam1
